Gene list: CTK1
Species: Saccharomyces cerevisiae
Database: YeastEnrichr library PPI Hubs BioGRID 2018
Set type: interaction partners of the named gene

Genes (65):
SFP1, DPC29, SPP382, LIA1, QRI1, CAK1, CCR4, HTB2, PUF3, HHT2, POL1, CTK2, SRO9, RPS2, NAB2, RPL1A, XRN1, PAT1, HHT1, RPT6, RPS9A, DHH1, HTB1, RPO21, SBP1,
HPR1, WWM1, YKR018C, CRZ1, CSM3, PWP1, IMG1, ARA2, RPS13, SSE2, SIT4, RDS2, NPL3, UTP22, SUB2, SPT6, CBC2, YRA1, ATG19, KRE33, HTZ1, CTK3, FRS1, HRB1, IMD3,
RTR1, YPL077C, SSA1, RPL20A, CDC37, HTA2, TEF2, SIP4, HTA1, HHF1, CCT6, CAR2, GBP2, STO1, SNF1
